# MYCL (MYCL proto-oncogene, bHLH transcription factor)

Organism: Homo sapiens
Source: ChEA3 tissue library, retina
Content: genes co-expressed with the factor in samples of this tissue

Co-expressed genes (300):
ZBTB5, RP11-611L7.2, SLC16A9, RNF122, ARL5B, TMEM260, ZNF140, GSTA4, NHSL1, STRADB, REM2, SLC35A1, NSUN7, PLPP5, CREB3L4, ZNF189, TAF11, YAE1, ZKSCAN7, ZBTB26, ELMOD2, ZSCAN16, CEP68, ACRBP, NYNRIN,
SETDB1, CRACD, ZNF184, BTF3L4, LDAH, RCOR2, KLHL7, ZNF22, PCDHB15, ZBTB39, ROBO2, TMEM216, ASPRV1, PELI1, SVBP, MTF2, CIB4, TFDP2, VXN, RNF130, SLC22A23, NPR2, H3-3A, ING3, GLDC,
SNX4, PRDM1, ANKRD49, EFCAB7, TMEM167A, ZNF669, DBH, ZNF454, COG3, DCHS1, FAM117B, ZSCAN9, RPL30, RP4-665N4.4, CXCR4, ZNF3, ADGRA3, ZNF322, EFS, COMMD2, ARMH1, E2F6, PDE7A, STOX2, CLXN,
CBLB, DCTN4, CHRNB4, ZNF32, SHLD3, CERS6, CCT6A3P, PRUNE1, CYP2R1, TMEFF1, ZBTB10, SMARCC1, NRARP, ZNF138, VANGL2, CAVIN4, PANK3, ING4, TRIM71, PROKR1, KLF11, CCNJ, ZKSCAN4, TSTD2, FNBP1L,
EPHA7, RPL7, RP11-848G14.2, TRIM24, DCP2, CDH12P2, DACH1, ATXN7L2, E2F5, ATP8A1, NSUN6, PIGF, CD207, CBR4, NAALAD2, DHX36, RP4-635E18.9, RBP1, EIF3EP1, ZFP37, TET3, NELL2, SLC29A3, CHRNA5, PTMA,
TSPAN11, ZFP69, PURG, MACROH2A2, AADAT, CNKSR1, RCBTB2, ASTE1, RPSAP41, SPAST, RPS27, WDR33, CHRNA1, NFYA, ACVR2B, BCL11A, TADA1, SNCAIP, GFOD3P, TMEM218, CYP7B1, GPR27, ELP1, MEX3A, ADAM1B,
FOXO6, BCL7A, ZNF195, TMTC4, MED28, SEPSECS, KIAA1958, ZBTB18, MPRIPP1, DNALI1, TBPL1, ZNF84, RBPJ, HSF2, RP11-616K6.1, GPHRB, SLC10A4, ZSCAN21, LYSMD1, OSGEPL1, SESTD1, SINHCAF, TRIM13, RBM8A, ALG6,
PCDHB3, OR9K1P, TIPRL, CCNT2, IL11RA, MAML3, SMARCAD1, TRAPPC11, IGFBPL1, IQCB1, HBP1, MARCKSL1, ZFTA, RNF38, EPC1, SLC10A7, NR2C1, TMEM169, CCT6A2P, C1orf50, RP11-562I5.1, AASDHPPT, MMP21, GCFC2, TEKT2,
ATF7IP, INSM1, CTNND2, TNKS, ZSCAN26, UBE2E3, NHLH1, BPHL, LMO1, ZNF670, DRAM2, NAA16, ABCA11P, ZNF251, TRHR, PPP2R3C, PPIEL, METTL18, SIRT1, SUPT20H, ZNF10, ZFP2, MRPS31, HDAC2, ZHX1-C8orf76,
CETN3, SMARCA5, RAF1, VCPKMT, ZSCAN12, RP4-657E11.10, SOX11, RP4-740C4.5, EIF3E, RALGDS, HMGB1P35, KLHL23, RNF2P1, NUS1P2, RSPH9, ENOX1, TMEM168, CYCSP34, SPIN1, HES6, NEK3, ZBED5, PUM2, AGER, MINDY4,
WDR48, ZFYVE16, DXO, ZHX1, RP11-488L18.6, DNAJC8P1, PLAG1, SNAPC3, GAS1, RP11-488L18.3, MASP2, TDG, RP4-777O23.3, PGAP1, SEPHS1, MVB12B, THAP9, GPX7, RP11-1305N21.3, RFXAP, LRRC10B, DLL1, MAML1, POLB, AK3P3,
RBM4, C1orf52, ENO4, SNX30, RARS2, RWDD3, RPS24, ERV3-1, GCK, SRSF3, ZNF691, MARCHF8, MYO16, ZBTB41, ACTR8, DENND6A, TAL2, ST6GALNAC3, TRIM45, KCNMB4, ZNF354A, PRSS42P, DDHD2, NPY5R, RCOR3
